Fucosidosis
Homo sapiens, Orphanet rare diseases and associated genes

A rare lysosomal storage disease characterized by widespread tissue buildup of glycolipids and oligosaccharides rich in fucose. Patients present with broad clinical characteristics such as intellectual disability, developmental delay associated with psychomotor regression and bone abnormalities, visceromegaly, hyperhidrosis, and dermatological abnormalities.

Identifier: ORPHA:349
Parent terms: is a Lysosomal disease with hypertrophic cardiomyopathy; is a Oligosaccharidosis; is a Neurometabolic disease; is a Rare syndromic intellectual disability without multiple congenital anomalies/dysmorphic syndrome; is a Lysosomal storage disease with skeletal involvement

Associated genes (1):
- FUCA1 (alpha-L-fucosidase 1): disease-causing germline mutation(s), PMID:10094192
